SMAC (DIABLO) binds to IAPs
Rattus norvegicus, Reactome, Enrichment Map gene sets

Identifier: 10184321
Note: members projected from human orthologs

Genes (3):
- Xiap (X-linked inhibitor of apoptosis)
- Casp7 (caspase 7)
- Diablol1 (diablo, IAP-binding mitochondrial protein like 1)
